Set: LINC01765
Species: Homo sapiens
Database: Enrichr library lncHUB lncRNA Co-Expression
Set type: genes whose expression correlates most with the named gene across public RNA-seq samples
Resource: https://amp.pharm.mssm.edu/lnchub/

Genes (100):
- ADGB (androglobin)
- AK7 (adenylate kinase 7)
- AKAP14 (A-kinase anchoring protein 14)
- ANKRD66 (ankyrin repeat domain 66)
- APOBEC4 (apolipoprotein B mRNA editing enzyme catalytic polypeptide like 4)
- ARMC3 (armadillo repeat containing 3)
- C11orf16 (chromosome 11 open reading frame 16)
- C11orf97 (chromosome 11 open reading frame 97)
- C1orf87 (chromosome 1 open reading frame 87)
- C6orf118 (chromosome 6 open reading frame 118)
- CAPSL (calcyphosine like)
- CATSPERD (catsper channel auxiliary subunit delta)
- CCDC17 (coiled-coil domain containing 17)
- CCDC78 (coiled-coil domain containing 78)
- CDHR4 (cadherin related family member 4)
- CFAP100 (cilia and flagella associated protein 100)
- CFAP107 (cilia and flagella associated protein 107)
- CFAP126 (cilia and flagella associated protein 126)
- CFAP141 (cilia and flagella associated protein 141)
- CFAP144 (cilia and flagella associated protein 144)
- CFAP161 (cilia and flagella associated protein 161)
- CFAP184 (cilia and flagella associated protein 184)
- CFAP206 (cilia and flagella associated protein 206)
- CFAP210 (cilia and flagella associated protein 210)
- CFAP263 (cilia and flagella associated protein 263)
- CFAP276 (cilia and flagella associated protein 276)
- CFAP299 (cilia and flagella associated protein 299)
- CFAP43 (cilia and flagella associated protein 43)
- CFAP45 (cilia and flagella associated protein 45)
- CFAP52 (cilia and flagella associated protein 52)
- CFAP53 (cilia and flagella associated protein 53)
- CFAP57 (cilia and flagella associated protein 57)
- CFAP65 (cilia and flagella associated protein 65)
- CFAP77 (cilia and flagella associated protein 77)
- CFAP90 (cilia and flagella associated protein 90)
- CFAP97D2 (CFAP97 domain containing 2)
- CIBAR2 (CBY1 interacting BAR domain containing 2)
- CIMAP3 (ciliary microtubule associated protein 3)
- CIMIP1 (ciliary microtubule inner protein 1)
- CIMIP6 (ciliary microtubule inner protein 6)
- CLXN (calaxin)
- CNGA4 (cyclic nucleotide gated channel subunit alpha 4)
- CROCC2 (ciliary rootlet coiled-coil, rootletin family member 2)
- DCDC2B (doublecortin domain containing 2B)
- DNAAF1 (dynein axonemal assembly factor 1)
- DNAAF3 (dynein axonemal assembly factor 3)
- DNAAF6 (dynein axonemal assembly factor 6)
- DNAAF8 (dynein axonemal assembly factor 8)
- DNAH12 (dynein axonemal heavy chain 12)
- DNAI1 (dynein axonemal intermediate chain 1)
- DNAI2 (dynein axonemal intermediate chain 2)
- DNAI4 (dynein axonemal intermediate chain 4)
- DRC1 (dynein regulatory complex subunit 1)
- DRC2 (dynein regulatory complex subunit 2)
- DRC7 (dynein regulatory complex subunit 7)
- DYDC1 (DPY30 domain containing 1)
- DYDC2 (DPY30 domain containing 2)
- DYNLRB2 (dynein light chain roadblock-type 2)
- ENKUR (enkurin, TRPC channel interacting protein)
- FAM216B (family with sequence similarity 216 member B)
- FAM81B (family with sequence similarity 81 member B)
- FOXJ1 (forkhead box J1)
- GAS2L2 (growth arrest specific 2 like 2)
- HOATZ (HOATZ cilia and flagella associated protein)
- LDLRAD1 (low density lipoprotein receptor class A domain containing 1)
- LRRC18 (leucine rich repeat containing 18)
- LRRC23 (leucine rich repeat containing 23)
- LRRC43 (leucine rich repeat containing 43)
- LRRC46 (leucine rich repeat containing 46)
- LRRC71 (leucine rich repeat containing 71)
- LRRC74B (leucine rich repeat containing 74B)
- MAP3K19 (mitogen-activated protein kinase kinase kinase 19)
- MORN5 (MORN repeat containing 5)
- ODAD1 (outer dynein arm docking complex subunit 1)
- ODAD4 (outer dynein arm docking complex subunit 4)
- PIERCE1 (piercer of microtubule wall 1)
- PPIL6 (peptidylprolyl isomerase like 6)
- RIBC1 (RIB43A domain with coiled-coils 1)
- ROPN1L (rhophilin associated tail protein 1 like)
- RSPH1 (radial spoke head component 1)
- RSPH4A (radial spoke head component 4A)
- SAXO2 (stabilizer of axonemal microtubules 2)
- SAXO4 (stabilizer of axonemal microtubules 4)
- SNTN (sentan, cilia apical structure protein)
- SPA17 (sperm autoantigenic protein 17)
- SPEF1 (sperm flagellar and cilia associated 1)
- SPMIP6 (sperm microtubule inner protein 6)
- STOML3 (stomatin like 3)
- TEKT1 (tektin 1)
- TEKT2 (tektin 2)
- TEKT4 (tektin 4)
- TMEM212 (transmembrane protein 212)
- TOGARAM2 (TOG array regulator of axonemal microtubules 2)
- TPPP3 (tubulin polymerization promoting protein family member 3)
- TUBA4B (tubulin alpha 4b)
- VWA3A (von Willebrand factor A domain containing 3A)
- VWA3B (von Willebrand factor A domain containing 3B)
- WDR38 (WD repeat domain 38)
- ZBBX (zinc finger B-box domain containing)
- ZMYND10 (zinc finger MYND-type containing 10)
